TG(16:1(9Z)/22:6(4Z,7Z,10Z,13Z,16Z,19Z)/22:6(4Z,7Z,10Z,13Z,16Z,19Z))
Homo sapiens, Harmonizome dataset HMDB Metabolites of Enzymes

Link: http://www.hmdb.ca/metabolites/HMDB49049
Set type: metabolite
Association: protein-metabolite associations by manual literature curation
Measurement: association by literature curation

Genes (34):
- APOA1 (apolipoprotein A1)
- APOA4 (apolipoprotein A4)
- APOA5 (apolipoprotein A5)
- APOB (apolipoprotein B)
- APOC3 (apolipoprotein C3)
- APOE (apolipoprotein E)
- CD36 (CD36 molecule (CD36 blood group))
- CEL (carboxyl ester lipase)
- CES1 (carboxylesterase 1)
- CETP (cholesteryl ester transfer protein)
- CPT1A (carnitine palmitoyltransferase 1A)
- CPT1B (carnitine palmitoyltransferase 1B)
- CPT2 (carnitine palmitoyltransferase 2)
- DGAT1 (diacylglycerol O-acyltransferase 1)
- DGAT2 (diacylglycerol O-acyltransferase 2)
- LIPA (lipase A, lysosomal acid type)
- LIPC (lipase C, hepatic type)
- LIPE (lipase E, hormone sensitive type)
- LIPF (lipase F, gastric type)
- LIPG (lipase G, endothelial type)
- LPL (lipoprotein lipase)
- MGLL (monoglyceride lipase)
- MOGAT1 (monoacylglycerol O-acyltransferase 1)
- MOGAT2 (monoacylglycerol O-acyltransferase 2)
- MOGAT3 (monoacylglycerol O-acyltransferase 3)
- MTTP (microsomal triglyceride transfer protein)
- P4HB (prolyl 4-hydroxylase subunit beta)
- PLB1 (phospholipase B1)
- PNLIP (pancreatic lipase)
- PNLIPRP1 (pancreatic lipase related protein 1)
- PNLIPRP2 (pancreatic lipase related protein 2 (gene/pseudogene))
- PNPLA3 (patatin like domain 3, 1-acylglycerol-3-phosphate O-acyltransferase)
- PNPLA4 (patatin like domain 4, phospholipase and triacylglycerol lipase)
- SLC27A1 (solute carrier family 27 member 1)
